microRNA set: [2Fe-2S] cluster assembly (GO:0044571)
Species: Homo sapiens
Database: miEAA, GO Annotations indirect mature

microRNAs (246):
hsa-let-7a-5p, hsa-let-7b-5p, hsa-let-7c-5p, hsa-let-7d-5p, hsa-let-7e-5p, hsa-let-7f-5p, hsa-let-7g-5p, hsa-let-7i-5p, hsa-miR-100-5p, hsa-miR-101-3p, hsa-miR-103b, hsa-miR-1193, hsa-miR-122-5p, hsa-miR-1224-3p, hsa-miR-1226-3p, hsa-miR-1237-5p, hsa-miR-124-3p, hsa-miR-1247-3p, hsa-miR-1252-3p, hsa-miR-125a-3p, hsa-miR-1262, hsa-miR-1270, hsa-miR-1284, hsa-miR-1285-5p, hsa-miR-129-5p,
hsa-miR-1303, hsa-miR-1304-3p, hsa-miR-1307-3p, hsa-miR-134-5p, hsa-miR-140-5p, hsa-miR-142-3p, hsa-miR-143-5p, hsa-miR-145-5p, hsa-miR-147b-3p, hsa-miR-148a-3p, hsa-miR-148b-3p, hsa-miR-151a-5p, hsa-miR-151b, hsa-miR-152-3p, hsa-miR-15b-3p, hsa-miR-1827, hsa-miR-185-5p, hsa-miR-18a-5p, hsa-miR-18b-5p, hsa-miR-1908-5p, hsa-miR-1910-3p, hsa-miR-1914-5p, hsa-miR-193b-5p, hsa-miR-194-3p, hsa-miR-199a-3p,
hsa-miR-199b-3p, hsa-miR-202-3p, hsa-miR-203b-3p, hsa-miR-2054, hsa-miR-21-5p, hsa-miR-210-3p, hsa-miR-2114-3p, hsa-miR-212-5p, hsa-miR-215-3p, hsa-miR-222-3p, hsa-miR-222-5p, hsa-miR-24-3p, hsa-miR-2467-3p, hsa-miR-2681-3p, hsa-miR-2681-5p, hsa-miR-26b-5p, hsa-miR-299-3p, hsa-miR-29a-3p, hsa-miR-29b-3p, hsa-miR-29c-3p, hsa-miR-3065-3p, hsa-miR-30a-3p, hsa-miR-30a-5p, hsa-miR-30d-3p, hsa-miR-30e-3p,
hsa-miR-3118, hsa-miR-3125, hsa-miR-3129-5p, hsa-miR-3135b, hsa-miR-3160-3p, hsa-miR-3165, hsa-miR-3174, hsa-miR-3180, hsa-miR-3180-3p, hsa-miR-3190-5p, hsa-miR-3196, hsa-miR-323b-5p, hsa-miR-342-5p, hsa-miR-3606-5p, hsa-miR-3612, hsa-miR-3652, hsa-miR-3662, hsa-miR-3663-5p, hsa-miR-3664-5p, hsa-miR-3665, hsa-miR-3672, hsa-miR-3689d, hsa-miR-369-3p, hsa-miR-370-5p, hsa-miR-374a-5p,
hsa-miR-374b-5p, hsa-miR-377-3p, hsa-miR-377-5p, hsa-miR-378a-5p, hsa-miR-3916, hsa-miR-3926, hsa-miR-3934-5p, hsa-miR-410-5p, hsa-miR-411-5p, hsa-miR-4257, hsa-miR-4267, hsa-miR-4276, hsa-miR-4284, hsa-miR-4286, hsa-miR-4306, hsa-miR-4430, hsa-miR-4458, hsa-miR-4466, hsa-miR-4487, hsa-miR-4488, hsa-miR-4500, hsa-miR-4521, hsa-miR-4524a-3p, hsa-miR-4536-5p, hsa-miR-4539,
hsa-miR-455-3p, hsa-miR-4635, hsa-miR-4638-5p, hsa-miR-4639-3p, hsa-miR-4644, hsa-miR-4645-5p, hsa-miR-4651, hsa-miR-4664-5p, hsa-miR-4673, hsa-miR-4680-5p, hsa-miR-4697-5p, hsa-miR-4701-3p, hsa-miR-4726-3p, hsa-miR-4728-3p, hsa-miR-4735-3p, hsa-miR-4736, hsa-miR-4738-3p, hsa-miR-4740-3p, hsa-miR-4757-5p, hsa-miR-4772-3p, hsa-miR-4787-5p, hsa-miR-4793-3p, hsa-miR-4796-5p, hsa-miR-494-5p, hsa-miR-5002-3p,
hsa-miR-5007-5p, hsa-miR-500b-3p, hsa-miR-504-3p, hsa-miR-506-3p, hsa-miR-508-5p, hsa-miR-5186, hsa-miR-5192, hsa-miR-519d-5p, hsa-miR-522-3p, hsa-miR-542-3p, hsa-miR-545-5p, hsa-miR-548c-3p, hsa-miR-548s, hsa-miR-558, hsa-miR-559, hsa-miR-5692b, hsa-miR-5692c, hsa-miR-5693, hsa-miR-5698, hsa-miR-582-3p, hsa-miR-582-5p, hsa-miR-589-5p, hsa-miR-601, hsa-miR-6073, hsa-miR-608,
hsa-miR-6082, hsa-miR-6086, hsa-miR-6131, hsa-miR-6134, hsa-miR-615-3p, hsa-miR-619-5p, hsa-miR-620, hsa-miR-624-3p, hsa-miR-640, hsa-miR-6499-3p, hsa-miR-650, hsa-miR-6504-3p, hsa-miR-6506-5p, hsa-miR-6511a-5p, hsa-miR-6512-3p, hsa-miR-6515-3p, hsa-miR-6516-5p, hsa-miR-658, hsa-miR-661, hsa-miR-663a, hsa-miR-665, hsa-miR-6720-5p, hsa-miR-6736-5p, hsa-miR-6737-5p, hsa-miR-6741-3p,
hsa-miR-6742-3p, hsa-miR-6742-5p, hsa-miR-6744-3p, hsa-miR-6747-5p, hsa-miR-675-5p, hsa-miR-6771-3p, hsa-miR-6776-5p, hsa-miR-6778-3p, hsa-miR-6787-5p, hsa-miR-6790-3p, hsa-miR-6794-3p, hsa-miR-6807-5p, hsa-miR-6808-5p, hsa-miR-6812-5p, hsa-miR-6813-3p, hsa-miR-6815-3p, hsa-miR-6816-5p, hsa-miR-6819-5p, hsa-miR-6821-3p, hsa-miR-6823-3p, hsa-miR-6840-3p, hsa-miR-6849-3p, hsa-miR-6851-5p, hsa-miR-6859-5p, hsa-miR-6864-3p,
hsa-miR-6866-5p, hsa-miR-6878-3p, hsa-miR-6880-5p, hsa-miR-6890-3p, hsa-miR-6893-5p, hsa-miR-7153-3p, hsa-miR-7158-3p, hsa-miR-764, hsa-miR-766-3p, hsa-miR-7703, hsa-miR-7705, hsa-miR-7847-3p, hsa-miR-7977, hsa-miR-8055, hsa-miR-8056, hsa-miR-8066, hsa-miR-921, hsa-miR-935, hsa-miR-936, hsa-miR-940, hsa-miR-98-5p
